# regulation of acetyl-CoA biosynthetic process from pyruvate (GO:0010510)

Organism: Homo sapiens
Source: miEAA, GO Annotations indirect mature

microRNAs (85):
hsa-miR-6818-3p hsa-miR-582-5p hsa-miR-6720-5p hsa-miR-4257 hsa-miR-375-3p hsa-miR-6807-5p hsa-miR-655-3p hsa-miR-508-5p hsa-miR-892c-3p hsa-miR-122-5p hsa-miR-25-3p hsa-miR-510-5p hsa-miR-6499-3p hsa-miR-4421 hsa-miR-6511a-5p hsa-miR-196a-3p hsa-miR-335-5p hsa-miR-7703 hsa-miR-155-5p hsa-miR-181b-5p hsa-miR-374c-5p hsa-miR-3622b-3p hsa-miR-182-5p hsa-miR-2467-3p hsa-miR-4684-5p
hsa-miR-3622a-3p hsa-miR-377-3p hsa-let-7b-5p hsa-miR-4786-5p hsa-miR-548s hsa-miR-6771-3p hsa-miR-377-5p hsa-miR-3160-5p hsa-miR-181c-5p hsa-miR-3613-3p hsa-miR-181a-5p hsa-miR-593-3p hsa-miR-1227-3p hsa-miR-6512-3p hsa-miR-6516-5p hsa-miR-10a-5p hsa-miR-452-5p hsa-miR-455-3p hsa-miR-26b-5p hsa-miR-105-5p hsa-miR-101-3p hsa-miR-3926 hsa-miR-10b-5p hsa-miR-6895-3p hsa-miR-329-3p
hsa-miR-181d-5p hsa-miR-4280 hsa-miR-1910-3p hsa-miR-6849-3p hsa-miR-369-3p hsa-miR-650 hsa-miR-5007-3p hsa-miR-3190-5p hsa-miR-6732-3p hsa-miR-4793-3p hsa-miR-4676-3p hsa-miR-16-5p hsa-miR-6086 hsa-miR-362-3p hsa-miR-676-5p hsa-miR-766-3p hsa-miR-27b-3p hsa-miR-27a-3p hsa-miR-4537 hsa-miR-4695-5p hsa-miR-3612 hsa-miR-5694 hsa-miR-138-1-3p hsa-miR-5699-3p hsa-miR-103a-3p
hsa-miR-658 hsa-miR-6504-3p hsa-miR-128-3p hsa-miR-6827-3p hsa-miR-4252 hsa-miR-4262 hsa-miR-6765-3p hsa-miR-3200-3p hsa-miR-340-3p hsa-miR-339-5p
